# Fraser syndrome 1

Organism: Rattus norvegicus
Source: Alliance of Genome Resources disease annotations
Evidence codes: IEA electronic annotation

A Fraser syndrome that has material basis in homozygous or compound heterozygous mutation in the FRAS1 gene on chromosome 4q21.21.

Associated genes (1):
- Fras1 (Fraser extracellular matrix complex subunit 1): implicated via orthology, IEA based on FRAS1 (Hsa)

Identifier: DOID:0111405
Synonyms: CRYPTOPHTHALMOS SYNDROME; FRAS1-RELATED DISORDERS; FRASRS1
Parent terms: is a Fraser syndrome
